Gene class: Single cell expression cluster 8: Non-specific - Secretory pathway
Species: Homo sapiens
Database: Human Protein Atlas

Genes (119):
ARL1, SDF4, SSR1, PMM2, P4HB, TMED10, AP3D1, FKBP14, ERP44, TIMM10B, DNAJC1, YIF1A, STT3A, COPZ1, RUSF1, GOLGA2, PDIA3, RABAC1, SSR3, SLC35B1, ALG2, YKT6, GALK1, DPAGT1, TMEM263,
ZNF587, SLC39A9, SLC33A2, SRP72, TMEM214, GMPPB, FICD, SDF2L1, GOLT1B, REEP5, SEC61B, CALU, RPN1, AUP1, BET1, EDEM2, PRRC1, COPB1, NUCB2, PDIA4, PGM3, TMED2, GMPPA, UFL1, SLC30A5,
MANF, PYCR1, SSR2, TMEM208, MOGS, SEC24D, KDELR1, CCDC167, RNF181, OSTC, GOLGA4, SRSF9, TRAPPC3, CRELD2, FUCA2, PDIA5, COG3, TMED9, DDOST, DPM2, COPB2, SEPTIN2, HM13, ACBD3, SIL1,
PDIA6, SEC62, ALG5, FTSJ1, GOLGA5, SEC13, SEC23A, MCTS1, COPE, YIPF2, TMEM167B, EMC7, LRRC59, SRP19, SEC23IP, RPN2, RTCA, ATRAID, BCKDK, YIPF3, GANAB, TMEM179B, YIPF5, MYDGF, SRPRB,
SEC31A, TMEM167A, PPIB, STYXL1, LMAN2, SEC61A1, PREB, TSEN15, COPG1, CALR, SERP1, INSIG2, DAD1, TMEM248, TRIP11, SND1, HSPA5, TMEM39A, DERL2
